# KRT15

Organism: Homo sapiens
Source: Harmonizome dataset Pathway Commons Protein-Protein Interactions
Set type: interacting protein
Association: protein-protein associations from low-throughput or high-throughput protein-protein interaction data
Measurement: association by data aggregation

keratin 15, type I. The protein encoded by this gene is a member of the keratin gene family. The keratins are intermediate filament proteins responsible for the structural integrity of epithelial cells and are subdivided into cytokeratins and hair keratins. Most of the type I cytokeratins consist of acidic proteins which are arranged in pairs of heterotypic keratin chains and are clustered in a region on chromosome 17q21.2. [provided by RefSeq, Jul 2008] (NCBI Entrez Gene Database, 3866)

Genes (510):
AAK1, ABCD3, ABI2, ABI3, ABLIM1, ACACA, ACOT8, ACOX1, ACTL6A, ACTN4, AGRN, AHNAK, AIMP1, AIMP2, ALB, ALDH3A2, ALYREF, AMOTL2, ANKRD36BP1, ANP32A, ANXA1, ANXA2, AP2A1, AP2B1, AP2M1,
APC, APOB, ARC, ARFGEF2, ARG1, ASAH1, ATP2A2, ATP5F1A, ATP5F1B, AURKA, AURKB, AZI2, BCAP31, BMP2K, C1orf216, CAD, CALCOCO1, CALCOCO2, CALR, CAMK1D, CAMK2D, CAMK2G, CAMKK2, CAPRIN1, CAT,
CAVIN1, CCDC120, CCNT1, CCT2, CCT3, CCT4, CCT6A, CCT7, CDC5L, CDK3, CHLSN, CHMP2A, CKAP4, CLTC, COL8A1, COPA, COPB1, COPB2, COPE, CRK, CSE1L, CSNK2A1, DARS1, DCD, DDB1,
DDOST, DDR1, DDX20, DDX21, DDX5, DEPP1, DGCR6L, DHX15, DHX9, DLAT, DLST, DNAJC10, DNAJC13, DSC1, DSG1, DSP, DST, DYNC1H1, DYNC1I2, DYNC1LI1, DYNC1LI2, DYNLL1, ECPAS, EEA1, EEF1D,
EEF1G, EEF2, EFTUD2, EGFR, EIF3A, EIF3B, EIF3C, EIF3D, EIF3E, EIF3F, EIF3G, EIF3H, EIF3I, EIF3L, EIF4G1, ELAVL1, ENO1, EPPK1, EPRS1, EWSR1, EXOC8, EXOSC10, EZR, FAM107A, FAM120A,
FASN, FBXO22, FER, FLG2, FLII, FLNA, FLNB, FUS, GAK, GANAB, GAPDH, GCN1, GEMIN4, GEMIN5, GNL3, GOLGA2, GOLGB1, GPRC5A, GRB2, GRWD1, GSK3A, GSK3B, GSN, GTF2I, GYS1,
H1-1, H4C6, HACD3, HDAC1, HDAC6, HEBP1, HMGB1, HNRNPA1, HNRNPA2B1, HNRNPA3, HNRNPAB, HNRNPC, HNRNPD, HNRNPDL, HNRNPF, HNRNPH1, HNRNPK, HNRNPL, HNRNPM, HNRNPR, HNRNPU, HNRNPUL1, HNRNPUL2, HOXB6, HRNR,
HSD17B4, HSP90AA1, HSP90AB1, HSP90B1, HSPA1B, HSPA4, HSPA5, HSPA8, HSPA9, HSPB1, HSPD1, HSPH1, HTATSF1, IARS1, IDS, IGF2BP1, IGF2BP3, IKBKE, ILF2, ILF3, IPO7, IQGAP1, ITGB4, JUP, KANSL1,
KARS1, KIAA0408, KIAA1217, KLB, KPNB1, KRT1, KRT10, KRT13, KRT14, KRT16, KRT17, KRT18, KRT19, KRT2, KRT20, KRT4, KRT5, KRT6A, KRT6B, KRT7, KRT73, KRT77, KRT78, KRT8, KRT80,
KRT81, KRT9, KTN1, LAMB2, LARP1, LARP4B, LARS1, LDOC1, LGALS3BP, LIMA1, LMNA, LNX1, LYZ, MAD2L1BP, MAP1B, MAP3K11, MAPK14, MAPK8, MARK1, MARK2, MARK3, MARK4, MARS1, MATR3, MCM10,
MDN1, MELK, MET, MLEC, MRE11, MSH6, MTREX, MVP, MYBBP1A, MYH9, MYL6, NAP1L1, NAT10, NIF3L1, NIP7, NOC4L, NONO, NOP2, NPM1, NQO2, NSUN2, NUAK1, NUCLEOLIN, NUDT18, NUMA1,
PABPC1, PABPC4, PCM1, PDHB, PDIA4, PDPK1, PFKP, PHB1, PIGK, PIK3R2, PIM1, PKM, PKN1, PKN2, PKP1, PLEC, POLR1A, POLR1C, PPIA, PPL, PRDX1, PRKAA1, PRKAA2, PRKAB1, PRKAB2,
PRKACA, PRKAG1, PRKAG2, PRKCA, PRKCD, PRKCSH, PRKDC, PRMT1, PRPF19, PRPF4, PRPF6, PRPF8, PRPH, PSMA1, PSMA2, PSMA4, PSMA6, PSMA7, PSMB1, PSMB4, PSMC1, PSMC2, PSMC3, PSMC4, PSMC5,
PSMC6, PSMD1, PSMD11, PSMD12, PSMD13, PSMD2, PSMD3, PSMD4, PTBP1, PTK2B, PUF60, QARS, RACK1, RAD50, RAN, RANBP2, RANGAP1, RARS1, RBBP7, RBMX, RCOR3, RHPN1, RIBC2, RPL10, RPL10A,
RPL11, RPL12, RPL13, RPL13A, RPL14, RPL15, RPL17, RPL18, RPL18A, RPL19, RPL22, RPL23, RPL23A, RPL24, RPL27, RPL27A, RPL3, RPL30, RPL31, RPL35A, RPL37A, RPL4, RPL5, RPL6, RPL7,
RPL7A, RPL8, RPLP0, RPLP1, RPN1, RPN2, RPS10, RPS11, RPS12, RPS13, RPS14, RPS15A, RPS16, RPS18, RPS19, RPS2, RPS20, RPS21, RPS23, RPS24, RPS25, RPS26, RPS27, RPS28, RPS29,
RPS3, RPS3A, RPS4X, RPS5, RPS6, RPS6KA1, RPS6KA3, RPS6KA4, RPS6KA6, RPS7, RPS8, RPS9, RPSA, RRBP1, RUVBL1, RUVBL2, S100A8, S100A9, SACK1H, SERBP1, SERPINB12, SF3A1, SF3B1, SF3B2, SF3B3,
SF3B4, SFPQ, SGF29, SGPL1, SIK2, SIK3, SMARCA4, SMARCD1, SMC2, SMC4, SNRNP200, SNRNP40, SNRPA1, SNRPB2, SNRPD2, SNRPD3, SNRPE, SPR, SPTAN1, SPTBN1, SQSTM1, SRP14, SRP9, SRPK1, STAU1,
STK10, STK3, STK33, STK4, STRAP, SUB1, SURF4, SYK, SYNCRIP, TANK, TBK1, TBKBP1, TCHP, TCP1, TEKT4, TELO2, TFG, TGM3, THOC2, TMED10, TMED2, TMED9, TNIK, TNK1, TNK2,
TNPO1, TP53BP1, TPR, TRIM28, TSG101, TTN, TUBA1B, TUBA1C, TUBA4A, TUBB, TUBB3, TUBB4B, TUBGCP4, TXNDC11, UBA52, UBC, ULK3, UPF1, USHBP1, USP2, UTRN, VCP, WAC, XPO1, XRCC6,
XRN2, YBEY, YBX1, YWHAE, YWHAG, YWHAQ, YWHAZ, ZC2HC1C, ZNF326, ZNF638

Link: http://www.ncbi.nlm.nih.gov/gene/3866
